Organism: Rattus norvegicus
Source: Gene Ontology annotations
Aspect: biological process
Evidence codes: IBA biological aspect of ancestor; IEA electronic annotation; ISO sequence orthology; ISS sequence or structural similarity; TAS traceable author statement

Genes annotated directly (9):
- Prdx1 (peroxiredoxin 1): acts upstream of or within, ISO
- Mapk1 (mitogen activated protein kinase 1): involved in, TAS PMID:19565474; IEA
- Map2k1 (mitogen activated protein kinase kinase 1): involved in, TAS PMID:19565474; IEA
- Fas (Fas cell surface death receptor): involved in, IBA; ISO
- ENSRNOG00000067941: involved in, IEA
- Nbr1 (NBR1, autophagy cargo receptor): involved in, ISO
- Mapk3 (mitogen activated protein kinase 3): involved in, TAS PMID:19565474; IEA
- Map2k2 (mitogen activated protein kinase kinase 2): involved in, TAS PMID:19565474; IEA
- Gstp1 (glutathione S-transferase pi 1): involved in, ISS; ISO

Shown not to apply (1):
- Grem1 (gremlin 1, DAN family BMP antagonist): involved in, ISO

Further genes annotated to more specific terms (34):
- Arl6ip5 (ARF like GTPase 6 interacting protein 5)
- Card9 (caspase recruitment domain family, member 9)
- Clec7a (C-type lectin domain containing 7A)
- Crhr2 (corticotropin releasing hormone receptor 2)
- Dusp10 (dual specificity phosphatase 10)
- Eif2ak2 (eukaryotic translation initiation factor 2-alpha kinase 2)
- Foxm1 (forkhead box M1)
- Foxo1 (forkhead box O1)
- Hmgcr (3-hydroxy-3-methylglutaryl-CoA reductase)
- Igbp1 (immunoglobulin binding protein 1)
- Igfbp6 (insulin-like growth factor binding protein 6)
- Il1a (interleukin 1 alpha)
- Il1b (interleukin 1 beta)
- Inava (innate immunity activator)
- Klhdc10 (kelch domain containing 10)
- Mapk8ip2 (mitogen-activated protein kinase 8 interacting protein 2)
- Mid1 (midline 1)
- Myc (MYC proto-oncogene, bHLH transcription factor)
- Nod1 (nucleotide-binding oligomerization domain containing 1)
- Nod2 (nucleotide-binding oligomerization domain containing 2)
- Pbk (PDZ binding kinase)
- Pdcd10 (programmed cell death 10)
- Ppia (peptidylprolyl isomerase A)
- Ppial4d (peptidylprolyl isomerase A (cyclophilin A)-like 4D)
- Qars1 (glutaminyl-tRNA synthetase 1)
- Ripk2 (receptor-interacting serine-threonine kinase 2)
- Scimp (SLP adaptor and CSK interacting membrane protein)
- Sema4c (semaphorin 4C)
- Stk25 (serine/threonine kinase 25)
- Taok1 (TAO kinase 1)
- Taok2 (TAO kinase 2)
- Taok3 (TAO kinase 3)
- Tgfb2 (transforming growth factor, beta 2)
- Tlr4 (toll-like receptor 4)

GO term: regulation of stress-activated MAPK cascade
Any process that modulates the frequency, rate or extent of signal transduction mediated by the stress-activated MAPK cascade.
Identifier: GO:0032872
Synonyms: regulation of p38 MAPK signaling; regulation of p38 MAPK signalling; regulation of stress-activated MAPK signaling pathway; regulation of stress-activated MAPK signalling pathway; regulation of stress-activated MAPKKK cascade; regulation of stress-activated MAPKKK signaling pathway
Parent terms: is a regulation of MAPK cascade; is a regulation of stress-activated protein kinase signaling cascade
Regulates: regulates stress-activated MAPK cascade
Child terms with annotated genes: negative regulation of stress-activated MAPK cascade (10); positive regulation of stress-activated MAPK cascade (25)
